presumptive scabellum
Drosophila melanogaster, Alliance of Genome Resources curated wild-type expression

Region of the haltere disc, surrounding the presumptive capitellum, that develops into the scabellum.

Identifier: FBbt:00110718
Parent terms: is a anlage; part of haltere disc

Genes expressed here (1):
- ds (dachsous): (third instar larval stage, RNA in situ) PMID:7601355
